amnioserosa maintenance
Drosophila melanogaster, Gene Ontology annotations

Maintenance of the amnioserosa, an epithelium that occupies a hole in the embryonic dorsal epidermis.

Identifier: GO:0046665
Parent terms: is a tissue homeostasis; part of embryonic development via the syncytial blastoderm
Aspect: biological process
Evidence codes: IMP mutant phenotype

Genes annotated directly (6):
- crb (crumbs): involved in, IMP PMID:26544546
- peb (pebbled): involved in, IMP PMID:8625823
- srp (serpent): involved in, IMP PMID:8625823
- tup (tailup): involved in, IMP PMID:8625823
- ush (u-shaped): involved in, IMP PMID:8625823
- yrt (yurt): involved in, IMP PMID:12070613
